Phenotype: heat sensitivity: normal (glucitol)
Species: Saccharomyces cerevisiae S288C
Database: Saccharomyces Genome Database phenotype annotations
Parent terms: is a heat sensitivity: normal

Genes whose perturbation gives this phenotype (6):
- BCK1 (mitogen-activated protein kinase kinase kinase BCK1): null, classical genetics, elevated temperature (37°C) PMID:17028344
- STT4 (1-phosphatidylinositol 4-kinase STT4): conditional, classical genetics, elevated temperature (37°C) PMID:1538690
- CDC34 (SCF E2 ubiquitin-protein ligase catalytic subunit CDC34): conditional, classical genetics, elevated temperature (37°C), temperature sensitivity is suppressed by sorbitol but mutant has slow growth compared to wt control PMID:2842867; conditional, classical genetics, elevated temperature (37°C) PMID:17028344
- CDC53 (cullin CDC53): conditional, classical genetics, elevated temperature (37°C) PMID:17028344
- SLT2 (mitogen-activated serine/threonine-protein kinase SLT2): null, classical genetics, elevated temperature (37°C), increased heat induced cell lysis suppressed by sorbitol PMID:17028344
- PIK1 (1-phosphatidylinositol 4-kinase): conditional, classical genetics, elevated temperature (37°C) PMID:8194527
